# muscle fiber development

Organism: Mus musculus
Source: miEAA, miRPathDB GO Biological process mature

microRNAs (1):
mmu-miR-2861
